# RSKR (ribosomal protein S6 kinase related)

Organism: Homo sapiens
Source: KEA3, GTEx.coexp library
Content: genes co-expressed with the kinase across GTEx samples

Co-expressed genes (300):
UBAP1L, ALS2, ZFYVE28, ZNF441, TRIM67, ZNF785, SPIN3, RBFOX3, RNF112, CDH18, C20orf204, TLX3, PPAT, TTC21B, UNC80, ZIC3, NREP, AMER3, KCNAB3, ABCG4, PRRT2, CNTNAP1, KCTD8, PAX6, CELF1,
MSH2, MMP24, SHISA8, LINC02693, TMC2, CARMIL3, TMEM120B, ZNF285, INTS2, TMEM151B, TMEM178A, CACNA1B, GPR137C, FBXL18, NPFFR1, CAMK4, ZNF519, ZNF286A, ZKSCAN8P1, PLEKHD1, GRM1, CROCCP3, DROSHA, ZNF510, PUS7L,
CDH22, CDH15, PRDM10, ANKRD13C, VSX1, GLMN, TAS2R5, ANAPC1, ZFP69B, DIRAS2, MIR770, RPAP2, CACNG2, ZNF382, SYNGR1, STRCP1, L1CAM, CECR2, CKMT1B, ATP2B2, HTR5A-AS1, SRGAP2C, HES7, CALN1, MTBP,
RAPGEF6, KCNC1, GRIK2, ZSCAN30, SRRM3, KCTD2, VN1R1, CA10, ANK3, OBI1, ZNF30, GNRHR2, FGF17, SCN2A, CACNB4, ADAM11, NDST3, ENO2, MORN1, TAS2R4, SYT4, PKD1, MTCL1, KCNT1, USP45,
GPALPP1, ZNF493, SP4, ICE1, TRIM3, NRXN2, WSCD2, ARHGEF33, BICD1, KCNH1, SNAP25, DGCR5, PCDHA8, FSTL5, TAS2R19, CAMKK2, ZNF721, UPF3B, ZNF132, MAB21L1, PDZD7, LINC02060, STRC, B4GALNT1, ZNF567-DT,
GUCA1B, YEATS2, ADAM22, ETV1, PRMT7, CBLN1, ANKRD26, STH, SLC6A7, KCNJ12, BARHL1, TMEM266, POLR3F, KIAA0513, ZNF585A, CELSR3, DNAJC9, ZFP30, PSD3, ZNF772, SCN8A, MIR124-1HG, STX1B, TBC1D31, NEUROD2,
STXBP1, KIAA0087, ZNF566, MAP3K12, CLVS1, MDGA1, JRK, ZIC2, PTPRR, KRTAP5-AS1, DISP2, MYT1, ZIC1, ZNF749, MCM3AP-AS1, MAPK8IP3, ZIK1, MAGEE2, ZC3H8, SLC8A2, ZNF157, OIP5-AS1, ORC4, CLASP1, CBLN3,
BARHL2, CNPY1, KLC2, PURB, SH3GL2, CCDC175, ZNF283, POLR3A, SNHG21, TCERG1, LINC02110, RBFADN, SKOR1, FAM133B, ZNF484, HIVEP2, SLC9A7, SYT2, SLC12A5, GABRD, ZNF420, EXOSC2, XKR7, TRIM9, SEZ6,
ZNF530, GRIN2C, ADAM20P1, TIAM1, ZNF547, HTR5A, NPTX1, RELN, ZP2, GEMIN2, CHD7, GABRA6, EN2, RGS17, HECTD4, ZIC5, SHF, TUBA8, BRICD5, TMEM145, TFAP2E, PPIP5K1, SRGAP2B, ZNF623, CRTAM,
ZNF337, SCN2B, CCDC177, CRTC1, CLVS2, LINC01719, GRM4, MICAL2, LINC01772, NMNAT2, LINC00304, KLHL3, POMK, KCNA1, PSIP1, CDH7, BSN, PMS2, PDE6C, LZTS3, PAXIP1, NCR3LG1, FAM156B, SART3, GNG13,
GPR158, TRIM46, FERRY3, ZNF461, PCDHA6, SPTBN4, MTCL2, CNKSR2, CFL1P1, NRXN3, B4GALT6, TOGARAM1, KCNK9, PCDHA5, TUBGCP4, TMEM161B-DT, GPATCH8, PCDHGC4, ZNF549, SMG1, PARP2, RIT2, USP22, DYNC1H1, PAK5,
SLC35F4, GPHN, ZNF593, ZIC4, STXBP5L, ZNF286B, PPFIA4, SMG1P7, AKAIN1, SRRM4, UNCX, PCLO, DHX33, FAT2, FBXO11, CADM3, STARD4-AS1, ZFP37, MADD, ZNF221, ADD2, CACNA1A, OR1F1, KCND2, ZBTB41
